GO term: blood vessel endothelial cell fate specification
Species: Macaca mulatta
Database: Gene Ontology annotations
Description: The process involved in the specification of identity of a blood vessel endothelial cell. Once specification has taken place, a cell will be committed to differentiate down a specific pathway if left in its normal environment. A blood vessel endothelial cell is an endothelial cell of the vascular tree, which includes blood vessels and lymphatic vessels.
Identifier: GO:0097101
Parent terms: is a endothelial cell fate specification; part of blood vessel endothelial cell fate commitment
Child terms with annotated genes: endothelial tip cell fate specification (1)
Aspect: biological process
Evidence codes: IEA electronic annotation

Genes annotated directly (1):
- RBPJ (recombination signal binding protein for immunoglobulin kappa J region): involved in, IEA

Further genes annotated to more specific terms (1):
DLL1
